serotonin:sodium:chloride symporter activity
Caenorhabditis elegans, Gene Ontology annotations

Enables the transfer of a solute or solutes from one side of a membrane to the other according to the reaction: serotonin(out) + Na+(out) + Cl-(out) = serotonin(in) + Na+(in)+ Cl-(in).

Identifier: GO:0005335
Synonyms: serotonin transmembrane transporter activity; sodium/serotonin symporter activity
Parent terms: is a monoamine transmembrane transporter activity; is a sodium:chloride symporter activity
Aspect: molecular function
Evidence codes: IBA biological aspect of ancestor; IDA direct assay

Genes annotated directly (2):
- cat-1 (Major facilitator superfamily (MFS) profile domain-containing protein): enables, IDA PMID:9870940; IBA
- mod-5 (Transporter): enables, IDA PMID:11487610; IBA
